regulation of Ras protein signal transduction
Homo sapiens, Harmonizome dataset GO Biological Process Annotations 2025

Any process that modulates the frequency, rate or extent of Ras protein signal transduction. (Gene Ontology, GO_0046578)

Link: http://amigo.geneontology.org/amigo/term/GO:0046578
Set type: biological process
Association: gene-biological process associations from curated gene annotations
Measurement: association by literature curation

Genes (35):
- DAB2IP (DAB2 interacting protein)
- EPHB2 (EPH receptor B2)
- EPX (eosinophil peroxidase)
- FBP1 (fructose-bisphosphatase 1)
- FGF10 (fibroblast growth factor 10)
- FLCN (folliculin)
- FOXM1 (forkhead box M1)
- IGF1 (insulin like growth factor 1)
- LZTR1 (leucine zipper like post translational regulator 1)
- MAPKAP1 (MAPK associated protein 1)
- MFN2 (mitofusin 2)
- MMD2 (monocyte to macrophage differentiation associated 2)
- NGF (nerve growth factor)
- NOTCH1 (notch receptor 1)
- NOTCH2 (notch receptor 2)
- NTRK1 (neurotrophic receptor tyrosine kinase 1)
- NUP62 (nucleoporin 62)
- PICALM (phosphatidylinositol binding clathrin assembly protein)
- RABL3 (RAB, member of RAS oncogene family like 3)
- RASAL3 (RAS protein activator like 3)
- RASGEF1A (RasGEF domain family member 1A)
- RASGRF1 (Ras protein specific guanine nucleotide releasing factor 1)
- RASGRP1 (RAS guanyl releasing protein 1)
- SHOC2 (SHOC2 leucine rich repeat scaffold protein)
- SPRY1 (sprouty RTK signaling antagonist 1)
- SPRY2 (sprouty RTK signaling antagonist 2)
- SPRY3 (sprouty RTK signaling antagonist 3)
- SPRY4 (sprouty RTK signaling antagonist 4)
- SQSTM1 (sequestosome 1)
- STAMBP (STAM binding protein)
- SYDE1 (synapse defective Rho GTPase activating protein 1)
- SYDE2 (synapse defective Rho GTPase homolog 2)
- SYNGAP1 (synaptic Ras GTPase activating protein 1)
- TGFB2 (transforming growth factor beta 2)
- WHR1 (winged helix repair factor 1)
